PD084498
Homo sapiens, Probes & Drugs

Targets (4):
- MC1R (melanocortin 1 receptor): cellular pActivity 5.24
- MC3R (melanocortin 3 receptor): cellular pActivity 5.96
- MC4R (melanocortin 4 receptor): cellular pActivity 8.46
- MC5R (melanocortin 5 receptor): cellular pActivity 6.27
